Organism: Rattus norvegicus
Source: Alliance of Genome Resources disease annotations
Evidence codes: IEA electronic annotation

Associated genes (1):
- Foxl2 (forkhead box L2): implicated via orthology, IEA based on FOXL2 (Hsa), Foxl2 (Mmu)

Disease: blepharophimosis, ptosis, and epicanthus inversus syndrome
A syndrome characterized by blepharophimosis, ptosis, epicanthus inversus, and telecanthus with (type I) or without (premature ovarian failure) that has material basis in heterozygous or rarely homozygous mutation in the FOXL2 gene on chromosome 3q22.3.
Identifier: DOID:14778
Synonyms: blepharophimosis, ptosis, and epicanthus inversus; blepharophimosis-ptosis-epicanthus inversus syndrome; blepharophimosis syndrome; BPES
Parent terms: is a autosomal genetic disease; is a blepharophimosis; is a Duane retraction syndrome; is a Urogenital Abnormalities; is a Skin Abnormalities
